Set: liver (part 3 of 3)
Species: Homo sapiens
Database: Harmonizome dataset GTEx Tissue Gene Expression Profiles
Description: 1: A large very vascular glandular organ of vertebrates that secretes bile and causes important changes in many of the substances contained in the blood (as by converting sugars into glycogen which it stores up until required and by forming urea). 2: Any of various large compound glands associated with the digestive tract of invertebrate animals and probably concerned with the secretion of digestive enzymes. (BRENDA Tissue and Enzyme Source Ontology, BTO_0000759)
Set type: tissue
Association: gene-tissue associations by differential expression of gene across tissues
Measurement: gene expression by RNA-seq

Low expression, continued:
NUP37, MTHFR, ZBTB47, ARID5B, RSPH9, HMGB1P5, ZNF48, RPL27, KCTD10, ITGB3BP, RIF1, PRKCI, PKN2, CRYAB, ZFP62, ZNF527, CSTF2, ANO2, EFEMP2, YBX3, RPL14, FBN1, ZNF548, RNF146, CHD2,
ZNF234, GPC4, SLC2A3P2, CAV3, ZNF257, RTN2, JHY, CCAR1, ZNF404, TUBB3, COL6A4P1, RNF10, RIMS3, IQUB, ATP8B2, RPS21, EDN1, SAMD9L, RAD51-AS1, PRMT2, CLMP, ZNF818P, RPS27P29, DCAF12L2, ZNF709,
TUBGCP2, VILL, IFT46, SNX6, CYB5R4, LATS1, RASSF1, ARIH2, RPL8, UHRF2, ATP6V1E1, KATNB1, GAPVD1, TRMT2B, CCDC80, EDC3, KCTD8, INTS11, HAGLR, LRRC37A4P, TBC1D25, MAP3K7, RLIM, BCAN, MKNK1-AS1,
ATP5PBP1, CHD9, PDE4A, MBD2, ADCY10P1, PCSK1, ZXDA, SH2D3C, NPHP3-AS1, PACSIN2, LEFTY2, FAM107A, ABI2, BPGM, LRP12, KNOP1, MED4-AS1, MTOR-AS1, ZCCHC18, LINC00989, SDHAF2, DYNC1I1, BTBD7, KRTAP4-1, CEP162,
RAD23A, CFAP36, CERS5, UBL4A, SKP1, GYPC, USP22, PRRG3, VN1R42P, SLC75A1, FBXW4, CASD1, SF1, PPP2R2A, NF2, SPTLC1, ROBO1, UBE2M, AACS, ZNF585B, RASGRF1, CCDC85A, RPSAP15, CNOT10, SRI,
ODAD4, PATE2, RWDD4, OR10AD1, SPEN, TAX1BP3, ADCY4, RSL24D1P6, YWHAB, MAP3K15, NEK11, UEVLD, RUSC1, HS6ST3, SLC6A3, SLC41A1, MATN3, CHN1, PHYHIP, MORF4L1P1, GNB4, SDCBP2-AS1, BCL9, SNORA54, ARHGAP17,
FAM76A, NPHP4, TPRXL, RPL30, MAPKAP1, EIF3A, ST13P18, HAUS6P1, C5orf58, CACNA1B, ZNF266, TENM4, CNPPD1, LUZP1, SNORA31, TAOK2, FRG1BP, INTS12, AZI2, SLC25A39P1, KLF14, ATP9B, MXD4, SNRNP40, YWHAZ,
CIRBP, ZNF888, TDRD12, MAVS, ATXN7L3B, HMGN2, MTRNR2L8, MYOZ3, ANXA3, CSPG4, LRRC74A, SCD5, CD93, ACD, PCNX1, RAN, FARSB, RPL7AP30, IRX1, MEF2C, HMGB1P1, RPS3AP29, RBM20, MAGEE2, DICER1,
MAPK9, OSTM1, SNORA40, VPS53, SLC10A3, TFPT, FAR2, EOGT, MINDY1, AP4E1, BEGAIN, GRIA2, EIF3I, PDE6D, LOC440461, ARHGAP44, CASKIN1, TBC1D32, ZNF510, NAP1L4, TMEM165, ABL2, CDPF1, PRELID1P3, COQ7,
RBMX2, ALKBH3-AS1, CCDC169, GFPT2, VANGL2, KCTD7, NCBP3, APC, PPM1K, KCNK4, MIR221, CDC23, PIGUP1, GSPT1, CDC5L, KIFBP, LINC01550, CHL1-AS2, RUNDC3A, RANP1, MSH4, NUS1P2, TRIM54, STRADA, ENTREP1,
POM121C, RPLP2, PRSS30P, APCDD1, LRRC14, ZNF681, VDAC3, BCAS3, ARL8B, ANAPC1P1, NDUFA2, ZNF337, TRMT13, BCAT2, FHOD3, OSBPL2, CTHRC1, SLC2A1, C1orf216, HECTD4, MIB1, LINC00882, HCAR1, KNOP1P2, SUSD5,
VBP1, NRIP2, SSH2, H2AZ2, ZNF703, ZNF441, DLX6, TMEM51-AS2, OR51E2, LRRD1, ZNF580, RPL10AP6, RSAD2, CEP192, CNGB3, PRRT3-AS1, NME6, HTT, FSIP2, GTF2A2, FAM27B, ADAM32, TBL3, CICP5, STAT5B,
PTPDC1, PAN3-AS1, SNRNP35, CEP135, RNU6-48P, CCT7P1, GXYLT2, BTNL10P, IPPK, SLC36A3, NAV1, PPP2R2C, WDR76, GRPR, LMF1-AS1, ALYREF, ETF1P2, PIAS2, SASS6, SUGT1P2, AGFG1, FAM168A, CAPZB, CACUL1, KCTD1,
UQCRBP3, LIPI, TPM2, ZNF844, HGS, FAM225B, SF3B2, PSME3, BBS2, TRIM17, DOCK11, MED10, DHX30, SPARCL1, DUXAP7, UAP1L1, IFI27L2, MCM4, OLFML2A, KIAA1549L, TRPC6P1, GRK6, TRAK1, NBEA, DLX3,
MAT2A, RIC3, RWDD1, MAB21L1, ZNF555, XRCC5, PRIM2, OR10D1P, DRAP1, ZNF532, SOX2-OT, SPESP1, IMPDH1, PRCC, SLFN11, DLX6-AS1, TSHZ3, SART3, TMEM50A, PCDHA9, IRAK3, CBLB, ARB2A, MAP3K14, MIGA1,
INTS2, MIR5004, MED26, BOP1, CHCHD2, ZNF586, RPF1, ELOVL3, HDAC1P2, CEP19, BTBD8, RGS17, CERCAM, AP4B1, MINDY4, PPP1R11, DNAI7, DGCR2, STK11IP, SLC26A4-AS1, HMGA1P8, SYNJ2, RC3H2, MAPK11, ANGPT1,
F2RL3, ZNF83, IDH3A, RANP4, CASC8, SETD3, PEX5L, C3orf18, UBE2N, CCND3, CUL2, MIR641, ABT1P1, MED14, STK25, HNRNPA3P9, PARPBP, C2orf81, NQO1, ZNF514, SPDYE9, MIEF2, GLIPR1L1, RPS6KA4, UBXN2A,
PLA2G4A, SNRPB2, ARHGAP28, TOGARAM1, PARVB, SLCO1C1, DNAJC7, TSC22D4, CD34, C2orf76, KPNA6, UBAC1, HERC6, HPSE2, ASTN2, OR7E13P, RPL7AP6, CD47, CTF1, ARID4B, PAPSS1, ISLR2, DLG3, PHKA1P1, ACER3,
TAF9P3, POMC, RPL37, KIF27, RPL24P2, NUTM2G, NPHP1, MAPT, ZNF821, GNPDA1, SYNPO2L, ENOX1, ST13P3, ERICH4, RPP38, PGAP1, EXOSC7, LRP4-AS1, PPP1R9B, ZNF727, C12orf75, IFT52, HTR3C, TPH1, SSH1,
RADIL, RPL18AP2, EEIG2, PACS2, PBX1, SNRNP27, USP27X, APIP, MNAT1, FAM222B, GOLGA6L9, GABPB2, ITGA3, FZD10-AS1, LCN1P1, DUTP1, WNT2B, NBL1, KCNV2, PTPRA, UBN1, DYNC2LI1, ZFP37, ORAI2, CHMP1B,
SYNC, ARNT2, SESN1, ZNF526, SELENON, ZNF816, JAG1, FMNL2, TBCC, CELF2-AS1, FTH1P2, GALNT15, FBXO38, MAP4, RBBP8P1, TAB2, PABIR2, FZD9, PACRGL, PPIE, SLC25A40, GPR75-ASB3, ZNF438, SNORA12, PRP4K,
UVRAG, CCDC33, LRRC58, RBM27, OR9A1P, SVIL2P, DYNC2I1, LCA5, TMEM147, PCDHGA6, PLEKHO1, POMT1, SLF2, ENTREP2, CEP152, FAM138B, TPGS2, ZNF439, ASB8, COX20, GCC2, DENND4C, KRT18P12, LYLDT1, DSTNP1,
RMND5B, SLC7A1, SLC7A8, TUB, DNAJC24, RTL6, TMEM88, GNL3LP1, ELOVL4, CACNA1C-AS1, CCIN, PXYLP1, COX7A1, PCP4, MIR937, BEX4, MPRIPP1, GPKOW, UBE2D1, MARK1, DNAJB12, KATNIP, SVIP, ZNF16, TRIM45,
ZNF423, TMEM243, RPL7AP31, SLC35E2A, OPHN1, TAF1D, CCDC91, PLCB4, SCFD2, ARMCX1, BRSK2, STUB1, PPP2CA, BOC, HABP4, ZNF713, SLC25A6, AFF1, SERAC1, KCNN3, GSTM3, PTPN14, CHST3, OR52N5, STH,
RPL13AP6, ADSL, WWC3-AS1, MRPS10P2, ZNF32-AS2, KRT18P35, ATG10-IT1, SH3BGRL, HMHB1, MIR34A, RERG-AS1, UBE2L3, YWHAZP6, GULP1, RNA5SP496, OR52T1P, MIR3907, RNA5SP382, MGAT5, PTGES3L-AARSD1, PIK3R2, RPL34P33, CICP8, RBX1, ZNF204P,
FABP5P14, RPL22P18, ZNF32, DNAAF9, MRPS15P1, ELOBP4, RNA5SP18, CBX1P3, TLR8-AS1, NPM1P33, TRIP4, OR11H6, MIRLET7D, OR52U1P, ZNF845, MIR26A2, RNA5SP474, RAB11FIP5, FOXN3-AS2, MIR604, OOSP1, MIR4754, SLC35A1, TOMM22P5, RNA5SP394,
MIR1224, PLCE1-AS1, TTC1, RTL8B, EXD2, ST13P16, VDAC1P4, TMEFF1, PLCE1, OSTCP6, ABCF2P1, PCDHB2, BABAM1, MTND4P32, PAICSP3, TMEM107, ZNF629, DDX1, HYAL6P, RPLP1P13, MCM7, OR4X2, PTPN20, TLX3, HCRT,
IL17RD, ZNF415, HIF3A, ARHGEF7-AS1, PHLDB1, LINC00929, MIR3911, NMNAT3, HNRNPA1P1, ATP6AP1, STIP1, LINC00674, MIR548I2, GNL3L, ARMCX6, PAICSP6, LRP4, DAB2IP, FIMP1, HFM1, TWF2, BFSP1, MAP4K2, RPL36A, TEX36,
DNAJA2, PCDHB3, SLCO6A1, INSYN1, VPS41, OR51B3P, VN1R80P, RNF150, PODXL, MAK, LUZP4, TNNC2, JPH4, NOBOX, FOXO6, ZNF317, NANOS1, UNC93B4, SUB1, HDAC11, KIAA0825, PMEPA1, LSAMP, ZNF879, TRIO,
BTG3, DDA1, SNORA74A, ZMYND11, HSPB1P1, TRIM69, LLPH, ZNF354C, SNAPC2, MEIS3P1, RAB7A, TRBV11-1, WDR26, PCDHGB7, DNAJC8, IFNA21, LYST-AS1, PDZD2, MYZAP, CEP290, MORF4L1, ZNF502, KIAA0232, CNGA3, SERTAD4-AS1,
CLIP2, YWHAQ, TRIM13, FAM13C, PLP2, PPP2R3A, HNRNPA3P12, RCN2, MLLT10, SP6, SLFN12, KLRA1P, DIPK2B, PRKAA2, MN1, SYNGAP1, ADRA2C, AIF1L, HERC2, ADORA2B, DDX11-AS1, BTBD3, YAP1P1, USP10, OLFM1,
AIDA, TMED3, SEMA3G, SCLT1, PATE4, FABP5P11, LARGE-IT1, EIF2B4, PMP22, NFU1, RPS6KA2, GALNT17, PARG, CEP112, PCDHB4, ATN1, FAM110D, RABEP1, CHRAC1, ZMIZ2, CHST11, CAPNS1P1, PEBP4, ADAM11, FKBP9P1,
NRBP1, SPRY3, TAFA2, HNRNPA3P3, NAA11, SLC25A19, SETP12, ZDHHC1, NDN, HNRNPA1P2, UBE2CP3, OSR2, JAG2, HECTD2, ANKRD30BP1, PEX1, AGGF1, BMP6, ZNF728, ZNF449, PCDHB8, ZEB1-AS1, RAD21, NPAS3, WLS,
CHEK2P2, UBL5P2, CNIH4, PCDHB10, SLC24A3, ZNF630, DAGLA, ZDHHC15, RPSAP53, PKNOX2, GNRH1, DPM1, TLL1, RPS3AP3, PTPN20CP, SEC14L5, EPN2, SLC9A7P1, TBCE, CRIPT, BBS5, ERCC6, NOTCH3, YPEL5, SPATA42,
RPL6P27, VPS36, HOXD3, HSPD1P16, TRAM1L1, RPL36AP45, SMARCC1, HRH1, ANKMY2, TGFB2, PAIP2, ARPIN, CLCNKB, HIVEP3, PCDHB11, RPL17P42, ZNF655, ANKRD7, EIF4G3, FBXO41, DCAF7, PCNT, PPP1R1B, CHLSN, ZNF875,
MPRIP, LINC00342, RAPGEF3, ZNF462, DYNC1LI2, C19orf47, RPL23, IDH3B, PHKA1, HSPB8, ZC3H4, NXPE2, TENM3, USP17L7, HNRNPA1P40, TSR1, NKAPL, PYGO1, SUGP2, PCDHB18P, EML1, NPFFR2, FNTA, ZNF658, SLIT3,
HMGN2P46, NDP, WRNIP1, PSMD2, GBF1, NT5M, CROCCP3, FLRT2, IFT172, TRIM60P17, EPB41L4A-AS1, RAB36, ING3, SLC25A53, RASL12, WDR83, LRCH2, PPIL6, ZBTB22, FAM20B, CABIN1, PRADC1P1, SPMIP4, INTS1, ZNF219,
DPYSL2, OR7E154P, CSMD2, SAP30L, PDCD2, RPAP1, PCDHB16, RAB21, TATDN1, AVL9, ME3, EIF4E, SLIT2, CPSF4, LCNL1, OPRL1, ABI3BP, SUN1, KDM5B, SUGT1P1, PDCL, EMC2, MCMDC2, ZNF675, ENAH,
TPRKB, LINC00662, OMD, NOG, KLKP1, RAB28, THRAP3, RPRM, RBMS1P1, PHB1P13, KCNT1, CHL1, LIMS1, POMGNT2, OTULINL, ZCWPW2, RACGAP1, CKB, PART1, RALB, DET1, OSBPL1A, CCDC178, QARS, ZNF529,
HNRNPKP4, STOX1, ASNS, SENP5, GLI3, COA8, PRPF40B, SHISA2, ZNF860, MSLN, CDH26, PCNX2, KCNK2, FNBP4, STK11, NOMO1, PRDM11, HPCAL4, RHOG, KIF15, WTIP, ZGRF1, RPL10P15, PRSS38, MAX,
MED22, NUDT19P3, LINC00557, HMGN2P15, FZD7, STAC2, AXIN2, ITGAV, UCP3, BRWD1, RAP2A, PCDHB19P, GS1-600G8.3, RNF24, BCAS4, SARM1, RNF19B, SOX3, SLC52A2, MIR2277, SFT2D1, PKD1P6, SLMAP, ARHGEF11, LIFR-AS1,
LCN10, SMG8, ZNF613, HAND1, PPP5D1P, PCDHB12, EDIL3, H3P36, RAMP2-AS1, SCG3, MIS18BP1, ARHGEF7, ZSCAN12, DNAJB8, UBE3D, EPCIP-AS1, SAP30L-AS1, ZMYM5, EMC8, CSPG4P11, PPM1G, USP48, CYP46A4P, PTK2, LRRC10B,
POFUT4, SRRM3, CCSER2, OR11H7, CALB2, TSEN2, NEFH, ST7-AS2, TMSB10, PINLYP, PPM1M, CHD6, TMEM91, ZNF346, MED4, PTPN12, ZNF41, ZNF223, SH3YL1, H3-3A, ZNF507, STXBP1, RPS2P32, CHMP2A, WNT9A,
EXOC6B, SLC6A15, CALHM3, ARMCX3-AS1, RIN2, GRIK5, CICP23, RPS27, CHI3L2, ZCCHC10, CCDC8, SAXO6, ATXN1, CARMIL1, RPSA2, PARP2, BTN2A1, DNAAF5, LHX6, BTBD1, OR1E1, OR2R1P, KRABD1, BOD1, GRIN2A,
USP53, PTGER4, MCAM, CDR1, MPZL1, LEF1-AS1, TMEM67, RASA2, XAB2, LRRC37A16P, PCDHA3, DPPA3P1, RUSC2, DOK1, ZNF788P, TSTD2, TMEM216, ASMT, VPS13D, PKD1P1, PCDHGA5, ZNF32-AS1, NKX6-3, NOVA1-DT, RALGAPA1P1,
DYNC2H1, NLE1, CAMSAP1, LRRCC1, MAGED4B, LIN28B, ZNF718, DRC4, NDE1, RPL9, DNAJB8-AS1, PCDHB9, CACYBP, CREB3L1, ZNF471, CCDC127, FCHSD1, BROX, NAA38, NUDT19P5, PANK4, BNIP3L, NOVA1, RAB9A, DNAJB14,
ZC3H12C, NRSN2, PRCD, TNFRSF8, ZP1, MTRNR2L3, VN1R87P, KCNAB1, PCDHGA9, GAB1, KCNJ1, H4C16, DTNA, KCNA5, RBM5, HSPA12A, FGD5P1, LOXL3, SNCG, RPS14, ENPP7P8, GINS3, TMEM109, CACHD1, RNA5SP265,
PIP5K1A, HOMEZ, PCDHGA11, RNF44, FBXL19, CELF3, HAUS7, SPTB, H3-3B, KDM5C, CACYBPP1, NOX4, GNL1, DEF8, ANKRD30BP2, SPRYD3, TBC1D14, CCNE1, ARL5A, CPNE4, C19orf44, GMPR, ABHD17A, RPL4P3, POU6F1,
MIR296, MORF4L2-AS1, CFAP92, OGDH, LONRF1, OR2L13, PDPN, TIMM29, CDCA4, VLDLR, N4BP2L2, ABRA, EMC4, MIR339, NCAPG2, ATOSB, PRUNE1, OR5P3, UCK2, TLE2, MITF, ZNF107, TOGARAM2, RFESD, ANKS6,
POLR2J3, POLR3A, VPS45, RASAL2, ZNF205-AS1, PYDC1, DLGAP4, SERTAD4, LHFPL6, CTF2P, IARS1, RPL9P2, PLEKHM1P1, SLC16A9, LKAAEAR1, ZNF521, OSCP1, PRR16, GABRA2, RUNX1T1, OPCML, PTP4A2P2, SNCA, PPFIA4, RHOJ,
APOLD1, SAMD1, TDRD7, PIGT, MARK2P6, RPRD1A, HTRA2, SETDB2, GALNT11, ALKBH1, SRGAP2, PTGES, H3-4, SBF2-AS1, DAXX, FCF1, SMIM10, PGM5-AS1, ARHGEF17, PAPOLA, FRZB, ZNF560, CDH22, TCF12, ATP8B5P,
LDHAL6FP, NBPF18P, RINT1, NDUFB8P2, ACTR1B, HNRNPA3P10, QTGAL, USP14, CEP15, PFN4, PI4K2A, GLTP, ZSWIM5, CTBP1, CFD, FAM174A, PCDHB6, LINC00092, PSME3IP1, ZFAS1, MEGF8, ZNF284, ING2, TAF1B, ACVRL1,
TATDN2P1, ZNF639, MRPL33, AKR1E2, MED24, ANKDD1A, ROCK1P1, CFL1P1, PCOTH, ZMAT2, DNAJC9, ZNF135, COL15A1, FAM27E2, CTXN1, ANGEL2, PFN2, ZBTB2, LUC7L3, LVRN, KRT40, CSPG4P5, NOB1, MEDAG, PRPH,
IQCK, TRAFD1, ITSN2, ACTC1, ZNF579, PREX2, XKR6, IBA57-DT, FBXO3, NCOA5, CPSF3, IFT70B, RBBP5, DIDO1, LRRC18, SIN3B, CHERP, ZNF778, ESAM, ZNF385A, DOCK9, FBL, HAUS1, COL8A1, GPANK1,
MUC8, PPIP5K2, F3, PCDHGC4, C15orf61, PLEKHG5, GSK3B, ARMH3, ZNF394, FGFR1OP2, PRPF38A, ZNF541, CEP41, ZNF454, CORO2B, ZNF525, TP53TG5, ARHGEF9, THAP4, CD59, MAP2K4, RPL12P4, IGF2BP2, PTPRM, DMRTA2,
ZNF544, RFX2, MAP4K3, AKT3-IT1, LINC02870, TRRAP, CCDC174, SPACA6, WDR54, INTU, TASOR2, FOXO3, ZNF300P1, THOC2, HIKESHI, GLB1L2, HPS6, IPO9, GAPDHP70, CHL1-AS1, YWHAZP5, SRPK3, LRPAP1, ZNF813, RABGGTA,
RABGAP1L, OXSR1, FNDC10, AQR, FAM181B, H2BW4P, TIMP3, GNA11, CENPB, CASP2, HSPA12B, MICAL1, TBC1D5, JAKMIP3, DGKA, ZKSCAN8, MLH1, FOXK2, KCNQ4, MIR941-3, WNK1, KMT5A, CIITA, BBLN, BEST1,
SLC35D3, CD55, LTN1, C8orf33, SNRK-AS1, DUBR, TCEAL6, RPS7P4, CACYBPP2, GPRASP1, ZNF302, WBP4, PEX39, UBE2R2, MC1R, POLR1A, PPP1R9A, PCDH10, ZNF597, PABPC5, SUZ12P1, ZNF540, FTH1P16, MPPED2, ELAVL3,
THAP9-AS1, MIR637, ALKBH3, RRM2P3, PLXNA4, PDE1B, KLC1, TNFSF12, DEFB124, NOTO, FUT2BP, TNKS2, TNFRSF11A, SKA2P1, PCDHGA7, SOS1, CDCA7, CRABP1, WASHC3, PCDHGC3, TCEAL8, HNRNPA1P57, RPS20P31, COX11, KAT14,
KDM4E, NKAPD1, HIRIP3, RBL2, PDZRN3, CCDC9B, SLC35E1, IFT81, TAS1R3, LINC00901, CPXM2, ZNF615, ST7-AS1, FANK1, KIF9, MYLK4, SNHG20, ZNF229, USP17L2, MAP3K6, GZF1, PCBP4, POLH, BRINP3, KLHL9,
CRISPLD2, JMY, HTR1B, NFYC, POPDC1, ATAD2B, SCMH1, CUZD1, SPTAN1, CLMAT3, ZNF667, RAMP2, ARAP3, PRPF38AP2, B3GNT8, LINC00323, OTUD6B-AS1, LINC00899, PPM1A, PTPRS, CAPSL, GCN1, RPSA, SLC38A5, EMX2OS,
C3orf52, MRPL20, SNORD103A, IGFBP6, BRSK1, EXOC2, GPIHBP1, ZNF624, ANKRD40, RIC8A, ZNF420, SNRK, RAB3GAP2, PRMT7, PDPK1, KCNS2, FAM27E3, UBA1, TMEM101, DLX4, MTND3P10, NLRP1, SH3BGRL3, MIR3179-2, MAPK8IP3,
TMEM72-AS1, DCUN1D2-AS, PCDHGA4, ORC4, CDC27, ZNF37BP, PLCB3, COPS8, COL16A1, PTRH1, ZDHHC3, WDR87, ECD, LZTS1, JAZF1-AS1, HAGHL, ARMCX4, SIX2, RPL19, DOC2B, SLC66A3, LXN, VPS13A-AS1, MKRN4P, ABCC5-AS1,
RFTN2, EMP1, BCAS2P2, MAP1B, REEP1, NTPCR, FAM86DP, NATD1, UBE2CP1, PKD1, INPP5J, RPL12P1, PIN1, SLC34A3, MEX3C, GTF3C6, RNF112, SNX21, RNF111, SOX18, ZEB1, RNU6-33P, RPS24P14, SLC9D1, MIR9-2HG,
FZD10, C17orf78, ZNF335, NALF1, SRP68, PLAU, SLC2A1-DT, HSPA4, ZFP69, RIMBP3B, DUSP22, PCDHGC5, GUF1, MRAS, ZDHHC7, SNHG32, EIF4A1P8, GPR161, IKBKB, ZNF777, GATC, KBTBD3, KLHL7-DT, PLXNC1, BBS4,
FRA10AC1, CCHCR1, RPL29P11, DEK, FKBP9, C1QTNF9B, NSFL1C, MUS81, NPY2R, CAPZA2, AKAP10, SGCB, PREPL, FEZ2, LAPTM4B, CDH11, PARD3B, ZNF282, LIN7B, TCP11L1, PRPF40A, MMRN2, TMEM106C, JCAD, SORCS1,
RAP1A, HSD17B1P1, PFN1P10, AHDC1, ZFP2, POPDC1-AS1, HMGB3P24, SH3BP5-AS1, DLG5, MARCHF7, DUTP6, SNRPFP1, OXTR, MANSC1, ZNF562, ACOT9, RAB1B, IP6K1, RALGAPA1, IFT22, PDE6B, METTL8, LIAT1, KPNA4, ECRG4,
STEAP1B, FTH1P3, ADAM21, HRAS, RPL34, FGD5-AS1, PABIR1, ASB6, PHKG1, NBPF3, LZIC, NOMO2, ZNF583, DEFB134, BCL2L2, DALRD3, MCM3, CERT1, DENND1A, LAMTOR4, PTPRZ1, SH2B2, GGT7, SETP21, NPIPA1,
ZNF781, CHCHD3P3, TULP4, AGTRAP, CAPN11, LCORL, SERTAD4BP, RPL12P29, XYLT2, TMEM267, LINC01839, DPY19L2P4, CRTAP, HLTF, UNC80, BBIP1, MIR6080, ZNF775, ARHGEF10, NOD1, SHROOM4, PLN, RHEB, DCUN1D2, GOLGA2P4,
SENCR, RAI2, GGA2, DNAJC5G, C14orf39, CDC123, DDB1, CATSPER1, STRA6, GTF2H2C, LURAP1, COPS2, ALKBH5, HS3ST1, RGS5, DLX5, PSMC1P1, FAM106A, TMEM240, ZNF609, MX2, ACSBG1, TNKS, RASSF8, EVI5L,
RFC4, SRRM1P3, RPS6KA2-IT1, CHST2, WRAP73, RFLNA, SLC3A2, STK35, KIAA0753, CICP11, UQCRH, CEP20, SLC14A2, ZNF436, LARP7, IL27RA, MORN3, WWTR1, SUPT4H1, NFAT5, M1AP, TYW3, FOSL2, POMT2, GRIK2,
HAPSTR1, CLHC1, ERBB4, SNAPIN, ENDOU, MROH1, GARRE1, POGK, RPL13P6, MIPEPP3, TSPYL2, ZNF772, DPYSL3, TRIM46, TTC14, ZDHHC20, PABPC4L, CRYGN, TTC27, DUT, RYR2, FKBP5, RAD54L2, USP24, SUMO3,
MARVELD1, RPS20P35, ADA2, TAF13P2, ATP10A, PDZD9, H2BP2, KIF26A, TMEM59L, TAF11, NPDC1, MRTFB, RPS19P3, ST13P13, PPFIA1, DUSP19, FGD6, EP400, CA15P1, MIR941-1, CD44, CUL4B, PCDHB14, KRT8P46, MRPL30,
DDX51, CSNK1A1, IKZF2, CIMIP6, SBSPON, FGD1, PRSS37, UBN2, RCBTB1, MAPKAPK5, CASQ2, SEPTIN8, DNAAF11, PM20D2, MIR4707, MRE11, OSR1, CCDC160, ID3, TSNARE1, APCDD1L, CD99P1, SSB, S100A13, MIR4500HG,
VN1R84P, NLGN3, LINC02872, SCARNA8, COX4I2, PCDHGB2, RPS16, FNDC11, CAVIN1, SLC16A6P1, ZNF324B, GPRASP3, CLOCK, TSPAN18, LMBR1, TTC3P1, TEKT3, EMILIN2, MPV17, RAD1, HMGB1P31, ZNF417, ADAM33, MYLKP1, NAA40,
SWINGN, ZNF767P, MYL10, ZNF641, CC2D1B, PCDHB7, DIS3L, ADAMTS19, OLFM3, KRI1, RARRES2P1, PRKG1, FTO, MANBA, TMEFF2, TAS2R43, H4C8, RPS3AP53, USP36, ENOPH1, PCDHB15, URM1, MDM4, ERMP1, ERCC4,
PLAGL2, PABPC1L2B, ATXN3, LGALS1, PNPLA2, IFTAP, ALX3, FAM168B, ATP1A1, EEF1A1P11, ST7L, ZFP69B, LMTK1, TCEAL4P1, DNAH17, PITHD1, RBM25, RAD9B, FTH1P20, CGAS, CDKL3, S1PR1, ADPRS, PIP4K2C, MED14OS,
NUP160, PCDHB5, NPY, ARHGAP23, MSL3, RCBTB2, CLDN5, IKZF4, PCID2, CDCP2, PUM1, NOP56, BZW2, RPL12P2, VMA22, CCDC78, RPS8, PCDHGA1, DVL1, TVP23C, CD248, MEOX1, YJU2, SLC4A8, ZBED8,
NAALADL1, CHMP4A, TRPC4AP, KCNS1, SNF8, PRICKLE3, TTC32, FANCD2, RAD51B, RECQL, PCDHB13, SH3GL1P1, CARD19, PPP6R1, MKLN1, GAPDHP27, CDC40, HNRNPK, LDOC1, RPL18A, ATMIN, KLF7, C3orf49, C1orf52, NUBP1,
FBXL7, GRK3, SNURF, RIMKLA, REV1, LIX1L, MRC2, SPRTN, EXOSC3P1, FAM225A, CKAP2, FRMD8, SIRPAP1, GLIPR2, URB2, AJM1, ITGB4, ARHGAP24, NT5C2, CYRIA, NBN, COL4A6, CFAP300, ANKRD29, STK17A,
TXNDC16, RNA5SP201, CFAP58-DT, CST6, RPS20, FIBIN, ZNF292, RYR3, ETF1P1, SRP14, PRKG1-AS1, MRPS18AP1, SPIN2B, TPM3P9, ZNF208, MAT2B, COL22A1, FAM219A, TRIT1, HCG9, PTCHD3P1, RRP15, CRHR2, KHDC4, NOP14-AS1,
FAM135A, DMRT3, TCAM1P, P2RY4, CLTB, NUTM2D, NAGK, SLC35F4, ARF3, LRFN5, TMSB4XP8, SHCBP1, FAM228A, PTPN13, RNA5SP392, SLC52A3, CNEP1R1, FBLN1, DZIP1L, TMEM9B, PCDHB17P, FOXC2, SOX4, SRC, DAP3P2,
ADGRB1, UQCRB, MORC3, APOL4, KCTD17, KCNIP4, UBC, RRP7BP, ARHGEF25, FIZ1, PSAT1P3, BMPR1A, NUTM2A-AS1, COMMD7, PPY, RPLP1, CEP170, LINC00163, ARTN, ANOS1, LINC00974, STAU2-AS1, EYA1, UBP1, AHSA1,
DLGAP1-AS2, FRS3, SOSTDC1, ANKRD20A17P, OTUD4P1, DUSP12, PTDSS2, CACNA2D1, DNAJB13, PIN4P1, PTPRN, PAQR3, ATXN7, TMEM200A, EEA1, TENT5B, BAK1, SLC8A1-AS1, FGF16, ENSAP2, RCVRN, PTPRN2, DLGAP1-AS5, RPS20P14, RGPD5,
RPP14, ZNF724, TJP1, PITRM1-AS1, SLC1A5, TRIM60P18, JDP2, ST13P6, SETD6, MAGEC3, KCNJ2, SH3BP5, GBA1LP, TSC2, STK32A, MISO1, TRARG1, CTTN, ZNF619, ITIH5, SBNO1, DKFZP779L1853, GMEB2, ALG10B, STAU2,
SEPTIN7P9, SUGT1, TMSB4XP1, DUSP28, MDK, ANKRD34A, WRAP53, SEPTIN14P20, PLXNA3, ZNF626, FAN1, LASP1NB, GRM2, ST6GALNAC5, PGM5, OR13E1P, POPDC2, H2AZP1, ATAD1, MTND4P16, SELENOW, LINC01619, CHST5, HP1BP3, SREK1IP1,
RNA5SP82, GDF5, NSUN7, NEK5, WDR89, GPR26, FZD1, TICRR, SNORA74B, ACTN4, MAP3K5, ZYX, SULF1, TLNRD1, TTC13, SRSF3, B3GNT5, KANSL3, PSMC1, ZNF625, EIF4EBP1P1, TINCR, KCNIP1, DZIP1, ZNF33A,
NCSTN, LAMTOR5-AS1, NUP153, DENR, UNC5A, DNASE1L1, HBP1, CCDC124, PDGFRL, EGLN2, GIGYF1, NDST2, HMGXB3, ATG4D, TDRD5, KIF7, CAND2, RRN3P3, SNRPA1, CNOT8, DNASE1, MEIS3P2, TMED8, MRM2, NPNT,
BABAM2, TAB1, HNRNPA1P14, BTRC, EML2, XKR7, RIOK2, HCG21, RAB30, WDR11-DT, RTEL1, PHF3, STX6, MIR3179-1, TGFBR1, ZSCAN32, FLNA, SBK1, TXLNB, GVQW1, GLP1R, CACNA1F, LPCAT1, VIPAS39, ZNF667-AS1,
ACTR3, SNHG10, NOL9, DIS3L2, SPPL3, SPA17, TSPYL4, ACTN4P1, MED20, ZNF707, C4orf33, IFI16, CDK15, HOXA7, BMPR2, ACSL4, WASH3P, TTC34, NEO1, HOXC4, GJA1, TMSB4X, SUDS3, RPL15P3, CYRIB,
GAPDHS, CDK2AP1, LY6G5C, MAGI2, KRT79, FAM27D1, GNG10, SEPTIN1, NUDCD3, USHBP1, SPAG8, GRK4, MTHFD2P7, ZNF674-AS1, GNB3, MYADM, KANSL1L, FBXL2, PPP2R2B, MTMR10, UQCC6, NCOR1, RPL21P116, SMAD9, PLEKHG2,
GPNMB, GTF2H1, CHMP2B, SPMIP5, MTRF1L, MRNIP, TMSB4XP4, TMEM94, LINC02693, PROKR2, MIR181A2HG, FAM181A-AS1, SLC17A7, TAF8, EHMT2, KLHL30, DCAF4, CHSY1, OGN, RD3, CCDC144A, ST8SIA2, LFNG, MYH16, ARHGEF37,
ZNF407-AS1, ANAPC4, TRAF3, UBE2Q2P2, SPAAR, ZC3H18, TMEM132C, FAM117B, SRFBP1, C20orf173, GAL, PPOX, NVL, TSPAN7, GAP43, EXD3, ST13P4, VAMP4, PLEKHA2, RPL10A, MED23, PRKD1, HMGN1, CDR2L, TMSB4XP6,
POFUT3, RPL13AP25, NIBAN2, SP1, EFS, FBRS, PLEKHO2, ST6GALNAC3, TRIM44, TMEM245, PDCD5, MPPE1, CAPN10, DNAJB5, MKRN6P, COL9A2, CA5B, UBE3B, PDRG1, TET1, SPATA7, AKAP13, DNAJC5, CNRIP1, RIMKLBP2,
DCP2, TC2N, SCPEP1, CPNE3, FBXL3, MIR1254-1, NTRK3-AS1, LYRM4, RNF214, TMEM130, NBR1, KIT, ADAM28, HCFC1, FTH1, KCNMB2, FBXO21, DBNL, PDCD10, FAM90A24, ZFHX2, SCARNA18, R3HCC1, CADPS, RPL15P20,
MYL12BP3, MIR4269, PHB1P3, DEFB109B, H4C6, LINC00345, C1DP2, RNU6-15P, OR14K1, FAM25EP, RNA5SP467, FAM177A1P1, SETP11, ZBTB8OSP1, RPS6P20, SNORD116-26, OR14L1, SRP68P3, GJA6P, LINC00851, MIR5194, RNU1-19P, SLC9A9-AS1, MIR661, SNORD116-13,
PPP1R2P10, MIR4786, MPTX1, ATP5PBP3, RPL5P14, OR4D1, LINC02874, AMMECR1LP1, KRT8P19, SNORD116-12, MIR656, FAM90A10, RPL23AP77, UBBP2, SCNN1B, VN1R10P, CROCCP5, UNC45A, UCHL1-DT, ELN, HMGB3P3, HNRNPA1P39, HELT, UBQLN2, MYADML2,
SNRPGP3, GAPDHP34, RAB42P1, BAHD1, ATP6V1D, KLF5, ZFP42, OR5P4P, MTND2P2, RAD51D, DLGAP1-AS4, RPL22P19, CCDC74A, GNAI2P2, NES, NPIPA2, OR10D4P, NPM1P23, WRN, RPL10, ZNF491, MNT, HNRNPA3P11, PTX4, RNY1P4,
RPS3AP39, GAPDHP66, KLHL24, TMEM120B, POLR2J4, HRH2, FAM153CP, STON1-GTF2A1L, LINC00393, RPL39P36, LINC00472, PCDHGA12, OSER1, OR2H2, CTBP2P5, SLC44A5, MINK1, ZNF569, PHB1P4, HACD4, EIF2D, LINC00941, GPRC5B, TAC1, MTND5P26,
CDKL2, SRGAP3-AS1, LY6K, QRFP, METRNL, MBD1, ZNF770, GPR173, MAEA, PIP5KL1, ACLY, CICP26, NOX5, EIF5AP3, KHDC3L, COL8A2, ARHGDIG, USP16, WASH7P, S100A11, SHANK1, PHETA2, NUP54, KITLG, RUVBL2,
PCDH8P1, PCDHA4, SVOPL, LIX1, CEP44, TUT4, ADGRL4, COPS5, ITGA8, ZNF780B, RPL18AP3, CCT3
